GO term: mitochondrial nucleoid
Species: Arabidopsis thaliana
Database: Gene Ontology annotations
Description: The region of a mitochondrion to which the DNA is confined.
Identifier: GO:0042645
Parent terms: is a nucleoid; is a intracellular membraneless organelle; part of mitochondrial matrix
Child terms with annotated genes: mitochondrial chromosome (2)
Aspect: cellular component
Evidence codes: IBA biological aspect of ancestor; IEA electronic annotation

Genes annotated directly (3):
- AT5G39840 (ATP-dependent RNA helicase): located in, IEA
- AT3G03060 (P-loop containing nucleoside triphosphate hydrolases superfamily protein): located in, IEA
- ATSUV3 (ATP-dependent RNA helicase): located in, IEA

Genes annotated directly: is active in, IBA (6):
- AT3G18580 (Nucleic acid-binding, OB-fold-like protein)
- MTSSB (mitochondrially targeted single-stranded DNA binding protein)
- OSB1 (Primosome PriB/single-strand DNA-binding protein)
- OSB3 (organellar single-stranded DNA binding protein 3)
- OSB4 (organellar single-stranded DNA binding protein 4)
- PTAC9 (plastid transcriptionally active 9)

Further genes annotated to more specific terms (2):
SHOT1, AT1G31760
